# 2-methoxy-6-polyprenyl-1,4-benzoquinol methyltransferase activity

Organism: Drosophila melanogaster
Source: Gene Ontology annotations
Aspect: molecular function
Evidence codes: IBA biological aspect of ancestor; IEA electronic annotation; ISS sequence or structural similarity; NAS non-traceable author statement; TAS traceable author statement

Catalysis of the reaction: a 2-methoxy-6-all-trans-polyprenyl-1,4-benzoquinol + S-adenosyl-L-methionine = a 6-methoxy-3-methyl-2-all-trans-polyprenyl-1,4-benzoquinol + S-adenosyl-L-homocysteine + H+.

Genes annotated directly (1):
- Coq5 (Coenzyme Q5): enables, NAS (part of ubiquinone biosynthetic process; occurs in extrinsic component of mitochondrial inner membrane; has output 2-methoxy-3-methyl-6-all-trans-polyprenylhydroquinone) PMID:25126050; TAS PMID:39864756; IEA; ISS; 1 more

Identifier: GO:0008425
Synonyms: 2-polyprenyl-6-methoxy-1,4-benzoquinone methylase activity; 2-polyprenyl-6-methoxy-1,4-benzoquinone methyltransferase activity; coenzyme Q biosynthesis methyltransferase activity; coenzyme Q biosynthetic process methyltransferase activity
Parent terms: is a C-methyltransferase activity
